regulation of D-glucose transmembrane transport
Rattus norvegicus, Gene Ontology annotations

Any process that modulates the frequency, rate or extent of glucose transport across a membrane. Glucose transport is the directed movement of the hexose monosaccharide glucose into, out of or within a cell, or between cells, by means of some agent such as a transporter or pore.

Identifier: GO:0010827
Synonyms: regulation of glucose transmembrane transport
Parent terms: is a regulation of transmembrane transport
Regulates: regulates D-glucose transmembrane transport
Child terms with annotated genes: positive regulation of D-glucose transmembrane transport (60); negative regulation of D-glucose transmembrane transport (27); regulation of D-glucose import across plasma membrane (77)
Aspect: biological process
Evidence codes: IEA electronic annotation; ISO sequence orthology; ISS sequence or structural similarity

Genes annotated directly (4):
- Ocln (occludin): involved in, ISO
- Ffar4 (free fatty acid receptor 4): involved in, ISS; IEA; ISO
- Trib3 (tribbles pseudokinase 3): involved in, IEA; ISO
- Prkcb (protein kinase C, beta): involved in, ISS; ISO

Genes annotated directly: acts upstream of or within, ISO (4):
- Ednra (endothelin receptor type A)
- Stxbp4 (syntaxin binding protein 4)
- Yes1 (YES proto-oncogene 1, Src family tyrosine kinase)
- Edn1 (endothelin 1)

Further genes annotated to more specific terms (91):
- Clip3 (CAP-GLY domain containing linker protein 3)
- Pou4f2 (POU class 4 homeobox 2)
- Oga (O-GlcNAcase)
- Zdhhc7 (zDHHC palmitoyltransferase 7)
- Gpc3 (glypican 3)
- Crebl2 (cAMP responsive element binding protein-like 2)
- Fgf19 (fibroblast growth factor 19)
- Insr (insulin receptor)
- Grk2 (G protein-coupled receptor kinase 2)
- Enpp1 (ectonucleotide pyrophosphatase/phosphodiesterase 1)
- Mapk14 (mitogen activated protein kinase 14)
- Repin1 (replication initiator 1)
- C1qtnf2 (C1q and TNF related 2)
- Rtn2 (reticulon 2)
- Rasa1 (RAS p21 protein activator 1)
- Osbpl8 (oxysterol binding protein-like 8)
- Esr1 (estrogen receptor 1)
- Cers1 (ceramide synthase 1)
- Opn3 (opsin 3)
- Ace (angiotensin I converting enzyme)
- C3 (complement C3)
- Klf15 (KLF transcription factor 15)
- Itln1 (intelectin 1)
- Ostn (osteocrin)
- Ins2 (insulin 2)
- Gsk3a (glycogen synthase kinase 3 alpha)
- Myc (MYC proto-oncogene, bHLH transcription factor)
- Ahi1 (Abelson helper integration site 1)
- Grb10 (growth factor receptor bound protein 10)
- Nr4a3 (nuclear receptor subfamily 4, group A, member 3)
- Irs2 (insulin receptor substrate 2)
- Ctnnd1 (catenin delta 1)
- Appl1 (adaptor protein, phosphotyrosine interacting with PH domain and leucine zipper 1)
- Rnasel (ribonuclease L)
- Tert (telomerase reverse transcriptase)
- Mef2a (myocyte enhancer factor 2a)
- Nfe2l2 (NFE2 like bZIP transcription factor 2)
- Adipoq (adiponectin, C1Q and collagen domain containing)
- Gdf1 (growth differentiation factor 1)
- Lmbrd1 (LMBR1 domain containing 1)
- Appl2 (adaptor protein, phosphotyrosine interacting with PH domain and leucine zipper 2)
- Akt1 (AKT serine/threonine kinase 1)
- Ptprm (protein tyrosine phosphatase, receptor type, M)
- Tnf (tumor necrosis factor)
- Cartpt (CART prepropeptide)
- Rps6kb1 (ribosomal protein S6 kinase B1)
- Erbb4 (erb-b2 receptor tyrosine kinase 4)
- C1qtnf12 (C1q and TNF related 12)
- Prkci (protein kinase C, iota)
- Ptpn11 (protein tyrosine phosphatase, non-receptor type 11)
- Rhoq (ras homolog family member Q)
- Aoc3 (amine oxidase, copper containing 3)
- Adipor2 (adiponectin receptor 2)
- Fabp5 (fatty acid binding protein 5)
- Ak1 (adenylate kinase 1)
- Prkcd (protein kinase C, delta)
- Rab13 (RAB13, member RAS oncogene family)
- Slc1a2 (solute carrier family 1 member 2)
- Igf1 (insulin-like growth factor 1)
- Fgf21 (fibroblast growth factor 21)
- Pla2g1b (phospholipase A2 group IB)
- Irs1 (insulin receptor substrate 1)
- Pth (parathyroid hormone)
- Braf (B-Raf proto-oncogene, serine/threonine kinase)
- Mif (macrophage migration inhibitory factor)
- Pid1 (phosphotyrosine interaction domain containing 1)
- Erfe (erythroferrone)
- Il1b (interleukin 1 beta)
- Inpp5k (inositol polyphosphate-5-phosphatase K)
- Rap1a (RAP1A, member of RAS oncogene family)
- Pea15 (proliferation and apoptosis adaptor protein 15)
- Gh1 (growth hormone 1)
- C2cd5 (C2 calcium-dependent domain containing 5)
- Lep (leptin)
- Sorbs1 (sorbin and SH3 domain containing 1)
- Mfn2 (mitofusin 2)
- Aspscr1 (ASPSCR1 tether for SLC2A4, UBX domain containing)
- Sirt6 (sirtuin 6)
- Prkaa1 (protein kinase AMP-activated catalytic subunit alpha 1)
- Rab8a (RAB8A, member RAS oncogene family)
- Met (MET proto-oncogene, receptor tyrosine kinase)
- Erbb3 (erb-b2 receptor tyrosine kinase 3)
- Prkca (protein kinase C, alpha)
- Slc25a27 (solute carrier family 25, member 27)
- Capn10 (calpain 10)
- Akt2 (AKT serine/threonine kinase 2)
- Upk3b (uroplakin 3B)
- Gip (gastric inhibitory polypeptide)
- Stxbp3 (syntaxin binding protein 3)
- Hk2 (hexokinase 2)
- Mir223 (microRNA 223)
